Set: PMC2847476__F3
Species: Homo sapiens
Database: Harmonizome dataset PFOCR Pathway Figure Associations 2024
Description: Immunoregulatory Functions of mTOR Inhibition (Pathway Figure Optical Character Recognition, )
Study: PMC2847476
Link: https://pfocr.wikipathways.org/figures/PMC2847476__F3.html
Set type: pathway
Association: protein-pathway associations extracted from figures in published literature
Measurement: association by literature curation

Genes (7):
CCR7, KLF2, PIM2, PTEN, TRG, CD28, FOXP3
